# ZNF773 (zinc finger protein 773)

Organism: Homo sapiens
Source: ChEA3, GTEx co-expression library
Content: the 300 genes whose expression follows the factor's most closely across GTEx samples

Co-expressed genes (300):
ZNF134, ZNF155, ZBTB24, ZNF256, ZNF805, ZNF383, TGS1, ZNF45, ZNF224, MED1, UTP15, ZNF416, ZNF699, ZNF530, ZNF669, CHAMP1, ZNF317, ALG11, UTP23, RMP64, POLR1F, ZNF79, ZNF26, ZIK1, SMCR8,
ZNF225, ZNF654, ZNF550, MAK16, ZNF287, TAF2, PRPF4, ZNF670-ZNF695, ZNF84, NOC3L, DHX33, ZNF791, WDR43, ZNF284, AIRIM, SPTY2D1, SMG8, ZBTB2, RIOK2, NPAT, ZBTB6, AP4E1, ZNF17, EPG5, ZNF597,
NOP14, SRFBP1, TGFBRAP1, KTI12, NSMAF, ZNF845, XPC, KRR1, RNASEH1, LINC00630, ZNF417, BLOC1S4, PSMD5, NANP, ZNF749, ZNF234, ZNF543, BRIX1, ZNF526, PALB2, UTP14A, DUSP12, SNRNP40, DHX29, SHQ1,
RPUSD2, WRN, ZNF304, ZNF221, ZNF324B, ALKBH1, ZNF264, RIC1, ABRAXAS2, TIGAR, ZNF674-AS1, SLC30A6, IARS1, MED6, ZNF343, ALG10B, MTX3, ZCCHC4, LINC01465, ZNF227, GPN2, TANK, ZNF77, QTRT2, RINT1,
SLC7A6OS, SEC23IP, ZNF197, EXOSC2, ZNF557, TRMT6, HAUS2, SRSF10, GNL3L, ZNF283, ZNF629, YTHDF2, ZNF584, ALKBH2, KBTBD4, COA7, TAF1B, GLUD1P3, ICE1, UTP25, BYSL, TAF1, IGF2R, NIFK, MDM2,
CENPBD1P, ZNF7, CCNJ, NUFIP1, FBXW8, UTP3, PCDHGB4, TMEM267, ZNF619, POLH, ABCE1, ZNF778, HEATR1, NOM1, RHBDD1, DBR1, GABPB1, WDR36, CLP1, ZNF81, TEX10, REV3L, GTPBP4, SART3, ZNF32-AS2,
SMU1, FAF2, PCDHGA11, CWC22, NIP7, ZNF880, STAG1, SMG1P6, PPAN, ANAPC1, CCDC71, SNW1, ZNF322, PMS2, LCMT2, ASCC3, TRIAP1, SNIP1, POMK, AASDH, UQCC4, FAM156B, ZNF419, PTRH2, ZNF800,
ALKBH8, DDX21, ZSCAN25, ZSCAN21, ASH1L-AS1, ZZZ3, TWNK, RECQL, KTN1-AS1, RSL1D1, ZNF813, NUP153, CDC27, SMG1P3, PATL1, YME1L1, HOXC8, AZI2, RAMAC, EXO5, SMG1P5, GTF3C4, ZXDA, INTS12, ZUP1,
PRPF18, GARS1, LTV1, ZC3HAV1L, ULBP1, CITED2, ZNF623, ZNF649, SLC25A32, HMGN4, THRAP3, SMNDC1, TRPM7, RPL13AP20, CARS1, CCDC59, TMEM219, NOL10, SLC16A1-AS1, NOL11, GNL2, MYNN, GTF2H2C, HPS6, TYW2,
RFX7, XRN2, ZSCAN22, GUSBP5, DNTTIP2, FBXO22, THOC2, PVT1, ADPRM, NR2C2, TIGD6, NFX1, TRIM56, TTC32, MCMBP, C8orf76, SOCS4, GRWD1, UFSP1, NOP2, CSTF1, UCK2, SLFN12, WDR3, RNF4,
METTL16, PRMT5, HMGXB4, POP1, ANKRD13C, ZNF136, CDC42EP3, SRP72, ZNF611, ZNF501, SSH1, DDX6, ZNF614, ZNFX1, ZNF587B, SEC14L1P1, LINC01960, PRPF40A, MGAT2, ZNF625, LRRC42, ZNF354C, SIKE1, ASB7, PNO1,
ATF1, SCAF8, XRN1, ZC3H7A, SMG1P1, MRPL9, SCAF11, LLPH, MBTPS2, WAPL, METTL18, POLR2B, EIF2AK4, SLFN5, DHX8, ZNF717, CDKAL1, WDR4, RRP9, DDX28, CCNT1, DIS3, FAM133B, TOR1A, SWINGN
